Organism: Drosophila melanogaster
Source: Gene Ontology annotations
Aspect: biological process
Evidence codes: TAS traceable author statement

Genes annotated directly (1):
- tsu (tsunagi): involved in, TAS PMID:12441250

GO term: establishment of germ plasm mRNA localization
Any process that results in the directed movement of mRNA to the germ plasm.
Identifier: GO:0046595
Synonyms: establishment of germ plasm mRNA localisation
Parent terms: is a establishment of RNA localization; is a establishment of localization in cell; part of germ plasm mRNA localization
